Organism: Homo sapiens
Source: Enrichr library Rare Diseases AutoRIF ARCHS4 Predictions
Set type: genes associated with a disease
Resource: https://amp.pharm.mssm.edu/geneshot/

Genes (200):
LILRB2, ELL, SDS, C8A, CLUH, CPB2, APOA5, MAN2C1, NPL, CLASRP, ARL8A, UPF1, EHBP1L1, PFKFB3, MFN2, H6PD, KIF1C, MYO18A, F9, TMBIM1, TGOLN2, EMILIN2, C8B, ZNF865, ACO2,
TAOK2, LAMP1, CEBPB, CREG1, TNFRSF1B, C1QA, MAPKAPK2, PDE4DIP, ACADVL, MTND4P20, RP5-966M1.6, RXRA, RASSF4, PIK3R5, ZNF710, TCIRG1, SEC16B, MINK1, ARHGEF2, SIRPA, MYO9B, CSF1R, DNASE1L1, SELENOP, PAH,
GAK, BCL3, C4A, DNM2, ZNF592, APOE, PPP1R12C, ARAP1, SUPT6H, HTT, PPP6R2, PNPLA6, NUCB1, PPP1R9B, LDHD, TRIM25, ATXN7L3, SLCO2B1, UNC93B1, HSD17B6, APH1A, ORM1, APOC1, MBL2, ENGASE,
ARHGAP31, PLEKHM2, REXO1, NCOR2, ABCD1, TMEM127, IGF2R, ABR, ZSWIM8, SIGLEC1, FBRS, PILRA, ZDHHC5, CYP2C8, CHMP4B, OGDH, C2, SLC15A3, CYP2E1, DENND5A, POR, ALDH4A1, PHRF1, PSAP, TMEM259,
DENND4B, ACSL1, FLII, CRAT, CIC, MAT1A, CTDSP1, PACSIN2, EPHX1, AGPAT3, ARHGEF10L, GRN, SBNO2, ITIH4, RAB5C, FCGRT, WDTC1, GAA, MAOB, ATP2A2, USF2, ARHGEF11, STK40, GRAMD1A, PLG,
FOXO4, ITIH1, ANAPC2, AGXT, C1QC, CYP27A1, ARG1, SUN2, SQOR, GRAMD4, SLC22A1, TBC1D2B, MAN2B1, SBF1, HJV, CTSZ, PLEKHO2, TNIP1, FTCD, NOP9, ILRUN, ORM2, CD68, TOM1, CYP2C9,
TPCN1, LILRB4, USP19, GRINA, HPR, RALGDS, TLN1, FURIN, XAB2, STAB1, SMG5, TRAPPC10, TLR2, GNAI2, SLC66A2, PRKACA, WDR81, CLCN7, ATRN, FOSL2, KLF13, SLC2A2, GLUD1, RAB35, IL13RA1,
DPYS, TYMP, ACSM5, TMEM63B, ISY1-RAB43, OGFRL1, KHNYN, ADH1A, TMT1A, CTSB, MGAT1, RAPGEF1, NFE2L1, SDF4, SEPTIN9, NINJ1, NEURL4, FYCO1, TRIP10, MEF2D, CTSD, ESRRA, OGFR, APOC4-APOC2, CD163

Set: Central core disease
